Isolated Polycystic Liver Disease
Homo sapiens, Harmonizome dataset DisGeNET Gene-Disease Associations

Link: https://www.disgenet.org/browser/0/1/0/C4255088
Set type: disease
Association: gene-disease associations curated from genetic association studies
Measurement: genetic association by data aggregation from genome-wide association and other genetic association studies

Genes (7):
- ALG8 (ALG8 alpha-1,3-glucosyltransferase)
- GANAB (glucosidase II alpha subunit)
- PKD2 (polycystin 2, transient receptor potential cation channel)
- PKHD1 (PKHD1 ciliary IPT domain containing fibrocystin/polyductin)
- PRKCSH (PRKCSH beta subunit of glucosidase II)
- SEC61B (SEC61 translocon subunit beta)
- SEC63 (SEC63 protein translocation regulator)
